Phenotype: Movement abnormality of the tongue
Species: Homo sapiens
Database: Human Phenotype Ontology gene annotations
Identifier: HP:0000182
Synonyms: Abnormality of lingual movement
Parent terms: is a Abnormal tongue physiology
Child terms with annotated genes: Tongue muscle weakness (16); Tongue spasticity (1)

Genes with this phenotype in their diseases (3):
- TUBB4A (tubulin beta 4A class IVa): Primary dystonia, DYT4 type (ORPHA:98805, frequent)
- MTPAP (mitochondrial poly(A) polymerase): Autosomal recessive spastic ataxia-optic atrophy-dysarthria syndrome (ORPHA:254343, frequent)
- POLG (DNA polymerase gamma, catalytic subunit): Spinocerebellar ataxia with epilepsy (ORPHA:254881, frequent)

Further genes annotated to more specific terms (16):
NUTM2B-AS1 GAA RILPL1 ABCD3 LRP12 FRAS1 SBF2 EDN1 ATP13A2 GNAI3 SH3TC2 PABPN1 GIPC1 NOTCH2NLC ALS2 PLCB4
